Organism: Xenopus tropicalis
Source: Alliance of Genome Resources disease annotations
Further genes annotated only to more specific terms: 391
Evidence codes: IEA electronic annotation

Associated genes (2):
- nqo1 (NAD(P)H dehydrogenase, quinone 1): implicated via orthology, IEA based on NQO1 (Hsa)
- wnt2 (Wnt family member 2): implicated via orthology, IEA based on WNT2 (Hsa)

Disease: urinary system cancer
An organ system cancer that is located in the kidneys, ureteres, bladder or urethra.
Identifier: DOID:3996
Synonyms: cancer of the urinary tract; Cancer of Urinary Tract; Urinary Tract Cancer; urinary tract cancers; Urological Cancer; urological cancers
Parent terms: is a organ system cancer; is a urinary system disease; is a Urologic Neoplasms
Child terms with annotated genes: urinary bladder cancer (175); kidney cancer (293)
